Organism: Caenorhabditis elegans
Source: GTRD 18.06
Method: at least one ChIP-seq meta-cluster of the factor in the promoter, -1000 to +100 bp from the transcription start site

Bound genes (82):
- B0393.10 (ncRNA)
- C09G1.2 (KRAP_IP3R_bind domain-containing protein)
- C17C3.22 (ncRNA)
- C17C3.23 (ncRNA)
- C18A11.13 (ncRNA)
- C18A11.t1 (tRNA-Pro)
- C18A11.t2 (tRNA-Arg)
- C30E1.9 (ncRNA)
- C51F7.3 (ncRNA)
- C51F7.4 (ncRNA)
- cap-2 (F-actin-capping protein subunit beta)
- cbp-1 (Protein cbp-1)
- cct-8 (CCT-theta;T-complex protein 1 subunit theta)
- cyc-2.1 (Cytochrome c 2.1)
- ddp-1 (Mitochondrial import inner membrane translocase subunit Tim8)
- drr-2 (RRM domain-containing protein)
- egg-5 (Inactive protein-tyrosine phosphatase egg-5)
- eif-3.C (Eukaryotic translation initiation factor 3 subunit C)
- F16A11.13 (ncRNA)
- F26F4.14 (ncRNA)
- F44E5.4 (Heat shock protein 70)
- F44E5.5 (Heat shock protein 70)
- F55G7.1 (uncharacterized protein)
- F56F3.10 (ncRNA)
- F56F3.11 (ncRNA)
- fbxb-58 (F-box associated domain-containing protein)
- fbxl-2 (F-box domain-containing protein)
- gmps-1 (putative GMP synthase)
- H41C03.3 (uncharacterized protein)
- hsr-9 (Protein hsr-9)
- ifet-1 (Translational repressor ifet-1)
- ins-39 (INSulin related)
- K01G5.10 (Haloacid dehalogenase-like hydrolase domain-containing protein 3)
- K07D4.2 (GIY-YIG domain-containing protein)
- K11H12.12 (ncRNA)
- K11H12.13 (ncRNA)
- K11H12.8 (Growth hormone-inducible transmembrane protein;Ilv operon leader peptide;uncharacterized protein)
- kel-3 (BTB domain-containing protein)
- lin-54 (CRC domain-containing protein;Protein lin-54)
- M02F4.t1 (tRNA-Gly)
- M02F4.t2 (tRNA-Glu)
- mog-4 (putative pre-mRNA-splicing factor ATP-dependent RNA helicase mog-4)
- nhl-2 (B box-type domain-containing protein)
- nspc-17 (Nematode Specific Peptide family, group C)
- pck-2 (Phosphoenolpyruvate carboxykinase)
- pkhm-2 (PH domain-containing protein;RUN domain-containing protein)
- R03E9.7 (ncRNA)
- R10E11.10 (ncRNA)
- R12E2.18 (ncRNA)
- R160.11 (ncRNA)
- rpl-12 (Large ribosomal subunit protein uL11)
- rpl-15 (Large ribosomal subunit protein eL15)
- rpl-18A (Large ribosomal subunit protein eL20)
- rpl-3 (Large ribosomal subunit protein uL3)
- rpl-35 (Large ribosomal subunit protein uL29)
- rpl-7A (Large ribosomal subunit protein eL8)
- rpr-1 (ncRNA)
- rps-19 (Small ribosomal subunit protein eS19)
- rps-3A (Small ribosomal subunit protein eS1)
- set-16 (PHD-type domain-containing protein)
- set-21 (SET domain-containing protein)
- sls-2.1 (ncRNA)
- sls-2.2 (ncRNA)
- sls-2.4 (ncRNA)
- T03F7.14 (ncRNA)
- T03F7.8 (ncRNA)
- T27A8.8 (ncRNA)
- tag-340 (START domain-containing protein)
- tasp-1 (TASPase homolog)
- ttc-7 (TPR_REGION domain-containing protein;Tetratricopeptide repeat protein 7 N-terminal domain-containing protein)
- W09D6.10 (ncRNA)
- W09D6.t1 (tRNA-Pro)
- W09D6.t2 (tRNA-Pro)
- wwp-1 (E3 ubiquitin-protein ligase wwp-1)
- Y17G9B.5 (Evolutionarily conserved signaling intermediate in Toll pathway, mitochondrial)
- Y24D9A.10 (ncRNA)
- Y24D9A.9 (ncRNA)
- Y55F3AR.2 (Thioredoxin domain-containing protein)
- Y65B4BR.10 (ncRNA)
- zfp-3 (C3H1-type domain-containing protein)
- ZK994.7 (ncRNA)
- ZK994.t2 (tRNA-Lys)

Factor: gei-17 (E3 SUMO-protein ligase gei-17)
